Organism: Homo sapiens
Source: Harmonizome dataset GO Biological Process Annotations 2025
Set type: biological process
Association: gene-biological process associations from curated gene annotations
Measurement: association by literature curation

Genes (98):
- NEDD9 (neural precursor cell expressed, developmentally down-regulated 9)
- MMD (monocyte to macrophage differentiation associated)
- FKBP1A (FKBP prolyl isomerase 1A)
- FBXW7 (F-box and WD repeat domain containing 7)
- PARP1 (poly(ADP-ribose) polymerase 1)
- RAB11A (RAB11A, member RAS oncogene family)
- EGF (epidermal growth factor)
- GPC5 (glypican 5)
- AFDN (afadin, adherens junction formation factor)
- VCPIP1 (valosin containing protein interacting protein 1)
- CAMK1 (calcium/calmodulin dependent protein kinase I)
- HSP90AA1 (heat shock protein 90 alpha family class A member 1)
- CCDC66 (coiled-coil domain containing 66)
- TRIM46 (tripartite motif containing 46)
- ATCAY (ATCAY kinesin light chain interacting caytaxin)
- STX10 (syntaxin 10)
- INS (insulin)
- NKX3-1 (NK3 homeobox 1)
- DZIP1L (DAZ interacting zinc finger protein 1 like)
- SUMO4 (small ubiquitin like modifier 4)
- TRIM25 (tripartite motif containing 25)
- YWHAG (tyrosine 3-monooxygenase/tryptophan 5-monooxygenase activation protein gamma)
- MAPT (microtubule associated protein tau)
- ADCYAP1 (adenylate cyclase activating polypeptide 1)
- TMEM231 (transmembrane protein 231)
- GPC3 (glypican 3)
- PRKAA1 (protein kinase AMP-activated catalytic subunit alpha 1)
- METAP1 (methionyl aminopeptidase 1)
- UFL1 (UFM1 specific ligase 1)
- OOEP (oocyte expressed protein)
- STX6 (syntaxin 6)
- GHRH (growth hormone releasing hormone)
- KIAA0586 (KIAA0586)
- KRT5 (keratin 5)
- ABCA2 (ATP binding cassette subfamily A member 2)
- CPAMD8 (C3 and PZP like alpha-2-macroglobulin domain containing 8)
- PKP3 (plakophilin 3)
- RAB43 (RAB43, member RAS oncogene family)
- DNAJB2 (DnaJ heat shock protein family (Hsp40) member B2)
- DVL1 (dishevelled segment polarity protein 1)
- SLC26A4 (solute carrier family 26 member 4)
- TPR (translocated promoter region, nuclear basket protein)
- CTNNB1 (catenin beta 1)
- REXO2 (RNA exonuclease 2)
- KDM1A (lysine demethylase 1A)
- KHDC3L (KH domain containing 3 like, subcortical maternal complex member)
- SETD2 (SET domain containing 2, histone lysine methyltransferase)
- CTSD (cathepsin D)
- MAPK8 (mitogen-activated protein kinase 8)
- GPC2 (glypican 2)
- AMOTL2 (angiomotin like 2)
- INPPL1 (inositol polyphosphate phosphatase like 1)
- VPS4A (vacuolar protein sorting 4 homolog A)
- TRIM5 (tripartite motif containing 5)
- TRIM67 (tripartite motif containing 67)
- SUMO2 (small ubiquitin like modifier 2)
- RSL1D1 (ribosomal L1 domain containing 1)
- RAB9A (RAB9A, member RAS oncogene family)
- RACK1 (receptor for activated C kinase 1)
- FZR1 (fizzy and cell division cycle 20 related 1)
- RABGAP1L (RAB GTPase activating protein 1 like)
- PRKAA2 (protein kinase AMP-activated catalytic subunit alpha 2)
- RAB11FIP3 (RAB11 family interacting protein 3)
- DLG1 (discs large MAGUK scaffold protein 1)
- HFE (homeostatic iron regulator)
- PICALM (phosphatidylinositol binding clathrin assembly protein)
- SHH (sonic hedgehog signaling molecule)
- TESK1 (testis associated actin remodelling kinase 1)
- TRIM22 (tripartite motif containing 22)
- CEP290 (centrosomal protein 290)
- WDPCP (WD repeat containing planar cell polarity effector)
- SUMO1 (small ubiquitin like modifier 1)
- KCNAB2 (potassium voltage-gated channel subfamily A regulatory beta subunit 2)
- PLEKHM2 (pleckstrin homology and RUN domain containing M2)
- MMD2 (monocyte to macrophage differentiation associated 2)
- TRIM17 (tripartite motif containing 17)
- VCP (valosin containing protein)
- CSNK1E (casein kinase 1 epsilon)
- HSP90AB1 (heat shock protein 90 alpha family class B member 1)
- PPM1F (protein phosphatase, Mg2+/Mn2+ dependent 1F)
- AAK1 (AP2 associated kinase 1)
- GPC1 (glypican 1)
- NLRP5 (NLR family pyrin domain containing 5)
- DVL3 (dishevelled segment polarity protein 3)
- DNAJB6 (DnaJ heat shock protein family (Hsp40) member B6)
- USP8 (ubiquitin specific peptidase 8)
- PDZD2 (PDZ domain containing 2)
- METAP2 (methionyl aminopeptidase 2)
- ZDHHC7 (zDHHC palmitoyltransferase 7)
- ATP13A2 (ATPase cation transporting 13A2)
- TOR1A (torsin family 1 member A)
- ITGB3 (integrin subunit beta 3)
- RAB14 (RAB14, member RAS oncogene family)
- RAB11FIP5 (RAB11 family interacting protein 5)
- BDNF (brain derived neurotrophic factor)
- CEP72 (centrosomal protein 72)
- BORA (BORA aurora kinase A activator)
- PTGES2 (prostaglandin E synthase 2)

Gene list: regulation of protein localization
Any process that modulates the frequency, rate or extent of any process in which a protein is transported to, or maintained in, a specific location. (Gene Ontology, GO_0032880)
Link: http://amigo.geneontology.org/amigo/term/GO:0032880
